GO term: obsolete protoporphyrinogen IX biosynthetic process
Species: Xenopus tropicalis
Database: Gene Ontology annotations
Description: OBSOLETE. The chemical reactions and pathways resulting in the formation of protoporphyrinogen IX.
Identifier: GO:0006782
Synonyms: protoporphyrinogen IX anabolism; protoporphyrinogen IX biosynthesis; protoporphyrinogen IX formation; protoporphyrinogen IX synthesis
Aspect: biological process
Evidence codes: IBA biological aspect of ancestor; IEA electronic annotation

Genes annotated directly (1):
- cpox (coproporphyrinogen oxidase): acts upstream of or within, IEA | involved in, IBA

Genes annotated directly: acts upstream of or within, IEA (7):
- alas1 (5'-aminolevulinate synthase 1)
- uros (uroporphyrinogen III synthase)
- ppox (protoporphyrinogen oxidase)
- alas2 (5'-aminolevulinate synthase 2)
- urod (uroporphyrinogen decarboxylase)
- hmbs (hydroxymethylbilane synthase)
- alad (aminolevulinate dehydratase)
